Organism: Mus musculus
Source: Gene Ontology annotations
Aspect: biological process
Evidence codes: IBA biological aspect of ancestor; IEA electronic annotation; ISO sequence orthology; NAS non-traceable author statement

Genes annotated directly (2):
- Fasn (fatty acid synthase): involved in, NAS PMID:39979457
- Gcdh (glutaryl-Coenzyme A dehydrogenase): involved in, IBA; ISO; IEA

Complexes and other annotated entities (1):
- Fatty acid synthase complex: involved in, NAS PMID:39979457

Further genes annotated to more specific terms (11):
Acsl4, Elovl7, Elovl5, Acat1, Elovl4, Elovl6, Elovl3, Acsl6, Elovl1, Acsl5, Acsl1

GO term: fatty-acyl-CoA biosynthetic process
The chemical reactions and pathways resulting in the formation of a fatty-acyl-CoA, any derivative of coenzyme A in which the sulfhydryl group is in thiolester linkage with a fatty-acyl group.
Identifier: GO:0046949
Synonyms: fatty acyl CoA biosynthetic process; fatty-acyl-CoA anabolism; fatty-acyl-CoA biosynthesis; fatty-acyl-CoA formation; fatty-acyl-CoA synthesis
Parent terms: is a fatty-acyl-CoA metabolic process; is a acyl-CoA biosynthetic process; is a fatty acid derivative biosynthetic process
Child terms with annotated genes: long-chain fatty-acyl-CoA biosynthetic process (10); propionyl-CoA biosynthetic process (1)
